Organism: Homo sapiens
Source: Alliance of Genome Resources disease annotations
Evidence codes: IEA electronic annotation

Associated genes (4):
- KIT (KIT proto-oncogene, receptor tyrosine kinase): marker via orthology, IEA based on Kit (Rno)
- KITLG (KIT ligand): marker via orthology, IEA based on Kitlg (Rno)
- GDNF (glial cell derived neurotrophic factor): marker via orthology, IEA based on Gdnf (Rno)
- MIR222 (microRNA 222): marker via orthology, IEA based on Mir222 (Rno)

Further genes annotated to more specific terms (2):
- CASK (calcium/calmodulin dependent serine protein kinase)
- MED12 (mediator complex subunit 12)

Disease: bowel dysfunction
Identifier: DOID:9779
Parent terms: is a intestinal disease
Child terms with annotated genes: Constipation (2)
